M15.94
Homo sapiens, BloodGen3 blood transcription modules

Module aggregate: A3
Method: co-expression across 16 blood transcriptome conditions

Genes (18):
ARID2, DOP1B, FOXC2, HSDL1, ITGB1BP1, LOC728758, NR2C1, PGBD2, PKIA, POLG2, RABL2A, RALGPS1, SLC2A4RG, SMC6, ZNF45, ZNF585A, ZNF75A, ZNF75D
